Compound: GNF-PF-186
Species: Homo sapiens
Database: DGIdb

Targets (4):
- TP53 (tumor protein p53): DTC
- BLM (BLM RecQ like helicase): DTC
- MITF (melanocyte inducing transcription factor): DTC
- MAPT (microtubule associated protein tau): DTC
